# PDLIM4

Organism: Homo sapiens
Source: Harmonizome dataset Pathway Commons Protein-Protein Interactions
Set type: interacting protein
Association: protein-protein associations from low-throughput or high-throughput protein-protein interaction data
Measurement: association by data aggregation

PDZ and LIM domain 4. This gene encodes a protein which may be involved in bone development. Mutations in this gene are associated with susceptibility to osteoporosis. [provided by RefSeq, Nov 2009] (NCBI Entrez Gene Database, 8572)

Genes (315):
SQOR, DYNLRB1, RFX7, RPL26L1, RPRD2, PCBP2, DYNC1LI1, TRAP1, PGD, TPP1, PPP2R3B, MAGEB10, ALPK3, RBFA, PPIP5K2, MAGI1, IL1B, RAD50, SLC25A10, SHANK2, UBTF, POLG, IL16, GFPT1, ZNF106,
CROCC, CDC42EP1, KMT2A, C4A, CLSTN1, ST6GALNAC6, H2AZ1, MCF2L2, SMARCA5, CDV3, PSMC1, AGPAT1, CENPV, ZZEF1, SMC6, ATP5PO, HK1, FANCM, MRGBP, XKRX, LUZP1, EXOSC1, PSMD2, PALD1, KANK2,
CNOT11, ADNP, MRPL14, MAP7D1, ZNF586, XYLT1, CDK5RAP2, FN1, PRR11, KIF12, FLNA, CFAP91, PRG4, TMEM131L, BAHCC1, CALCOCO2, AJAP1, CHAF1B, CNTN5, TMPRSS11A, HSPB1, PRKAR1B, POP4, TRABD2A, RUNX1,
OTUD4, TPH1, HOXA10, NPC1L1, BICRA, ZBTB18, CYP2U1, ACACA, FAF2, BPTF, MYO18A, MYO1D, HSD17B4, ARFGAP1, RPS2, TNR, JUN, RRP1B, TNS2, MCTP2, TDG, PDHA2, PHF20, DUSP15, ACACB,
OPHN1, DPM1, IMMT, POLR3A, UBA1, NPR1, MAP3K5, CYBA, YAF2, IGF2BP2, SUCLG1, MAX, ABCA9, ZNF740, DIP2B, ITGAL, MRTFA, CSF1, ARID4B, SIPA1L3, RBPMS, ZNF703, ZC3H7B, DIRAS2, LOX,
KALRN, OBSCN, DNAH8, GSK3B, MATN4, ERBIN, LRP1B, RIMS2, RBFOX2, DENND6B, USP48, PADI2, KCNG3, NCOR2, TNPO1, FZD10, NUP98, SGO2, RALGAPA1, PPA2, PITX2, NAV3, CACNA1G, NCOR1, PTPN13,
ATP5F1C, ZNF541, H2AC4, GABRR1, RPS21, CBFB, ZNF408, ACTC1, ATP6V1D, SEC11C, HNRNPC, RPP30, AHNAK2, TAF2, RPS16, TEX2, WIPF1, H3-3A, BRWD1, SAMD9L, CLEC11A, SDHA, SPATA31H1, ZNF354B, QPCTL,
FRMD6, DDX47, SHE, EHHADH, AP4B1, NFIL3, ADAMTS20, PKM, MCM4, PFDN2, PDS5B, TUFM, CAVIN3, KLF10, TNFRSF18, TBL2, PSMA3, PLA2G4A, LBX2, SERPINH1, CPSF2, CKAP4, HOXB5, FASTKD1, SH3RF1,
GTF3C4, ATM, HCFC2, UBC, CEP170, DHX58, PHF6, EPC1, H2BC14, RAG1, ARID5B, ABCB1, SUCLG2, ANLN, FRMPD4, LGALS1, SMTN, MAP1A, NAIP, MIB1, FERMT3, KIF20B, NRDC, SETX, BUB1,
PLOD2, AIFM2, SNX19, AHNAK, CTBP1, GPR158, ARG1, DENND3, TUBB3, SYNE1, DDX24, EP400, CCM2L, PREX2, MFHAS1, SDF4, MIDEAS, KIAA0319, CNOT4, TRIP6, DNAJB12, SNRPD2, PLEKHH1, MYC, ABCA1,
CDC26, TRPM1, USP36, FOXC2, INSM1, ETV3, RBM39, KARS1, SMYD4, FOSL2, TRAK1, MED12L, ETV6, RAB11FIP5, ZBTB40, PTBP1, FAM117B, NOMO2, RBM10, PRRC2A, FZR1, UBA52, SNRPF, CEP55, ZC3H18,
SBNO2, HIRA, LCN12, HADHB, TRRAP, CALD1, ELFN1, CSMD2, MAST4, MAP3K7, TUBB6, LGALS7B, DDX51, NPTX2, MTRF1, GEMIN5, MUC5AC, ZFHX3, PML, H1-1, TENM2, UQCRFS1, SACS, DACT1, RPS27L,
BRD10, AGK, TXN, RUNX2, USP10, ERP44, CFL1, RRM1, TUBA4A, CTR9, WDFY3, ABRA, MUC3A, LIMS1, MAP3K1

Link: http://www.ncbi.nlm.nih.gov/gene/8572
